Organism: Homo sapiens
Source: ChIP-Atlas target genes
Method: ChIP-seq peaks within 1 kb of the transcription start site, averaged over public experiments; at most 1,000 genes are listed

Genes ranked by mean peak score (1000):
FZD1, FZD2, GIPR, CTDSP2, MVB12A, BST2, HTR5A, CYB5R4, NPAS4, SSBP2, XKR7, PDE4C, GDAP1, HPCA, EPHA10, TMEM181, CDH23, SLC39A3, SLC5A3, MRPS6, SCG3, TRAF1, L1CAM, TNRC18, ADCYAP1,
GLRA1, BARHL1, AP3B2, IQSEC3, CACNG3, CELSR3, INSM2, TPH2, MANEAL, SLC8A2, YIF1A, MARCHF4, IGFL4, ANKRD23, CLVS1, IFI6, RAB37, PAQR4, PDE1C, PTPRN, S100A8, CPLX2, NEUROD4, NPPB, GPR158,
ECM1, SLC6A5, LHFPL5, CELF3, FBLL1, DRD2, SYNJ1, CKMT1B, SSBP1, ETFDH, C4orf46, GRM1, CKMT1A, CHRM4, TSEN54, CASKIN2, NPDC1, CHGB, DAXX, HHATL, MMP24, GDAP1L1, SLC35E2A, SVOP, GJA10,
ACTL6B, TCF3, HES3, SCAMP5, KCNH4, SNAP25, CRH, OGDHL, CALB1, MAPK8IP2, ZNF579, BDNF, ECSIT, CPNE4, ANK1, SUPT16H, PGBD5, SCGN, SST, KCNB1, RPH3A, VGF, NMS, DNAJC6, VSTM2L,
GPR78, SEZ6L2, ASPHD1, PCSK1, CPNE9, ATP6V1B2, CELF6, OR2Z1, OR1E2, GLRA3, DISP3, NSG2, IPO13, KCNK12, SLC35E2B, TRPC7, SLC25A13, SERPINB1, MAD2L1BP, RAB39A, CABP1, TMEM145, SH2B2, SYT14, DNMT3A,
GPR6, TMEM43, TJP3, CHCHD4, ANKRD13B, NRSN1, STMN3, RTN2, MFSD12, ACSL6, TNR, SLC12A5, TRAK1, HTR1A, PIK3R3, MAPK8IP1, CTDSP1, TRIM67, CHRNB2, EXOSC3, SCG2, BSX, NUP214, ANKRD34C, HMGN2,
STXBP5L, LRIT2, PRKCI, CENPN, SCN3B, CHGA, HS3ST2, PRAME, SYP, KCNE1, AGO1, RBP5, CLSTN3, OTOA, ZNF408, ARHGAP1, ANKRD13A, CDIPT, OR1E1, PUS3, DDX25, SRRM4, ZNF300, RELL2, HDAC3,
RXFP3, PLCH2, HSP90AB1, CARTPT, RIMKLA, TLCD3B, BRD7, RUNDC3A, ZCCHC24, POLR2J3, CRMP1, CCDC92B, SEC14L5, RBM45, UFD1, CDC45, NDUFS3, MYO1A, KBTBD4, CACNG2, TARDBP, ECE1, FAM107A, TRUB2, COQ4,
CARMIL3, TMEM179, RSPH14, PGM2L1, TOP3B, SMN2, SMN1, XKR4, GPR137, CPLX3, TMEM198, MCIDAS, CHPF, ANXA5, NXPH1, CNGA3, TIGD3, PPIL2, GNB2, SYT5, KDM3A, TNPO3, PHF19, CCDC116, LZTR1,
CNRIP1, ATG101, TRPM3, SYN1, PRMT8, PLA2G4C, PIH1D2, NKAPD1, AKAIN1, VSX1, DRD3, UBE2L3, RBBP5, UBE3B, SEZ6, CDON, PPP5D1P, CALM3, SPACA6, PRLHR, ZSCAN22, SPRING1, RNFT2, SUPT7L, SLC4A1AP,
CDK5RAP1, CACTIN, DIABLO, ITGB3BP, EIF2D, EFCAB7, C6orf47, RBM28, PAXBP1, FAM163B, MARCHF11, WASHC2C, CRTC1, HNRNPH1, GPS2, GBA1, FGF18, MGRN1, SPATC1L, FAM237A, SDF2L1, KLHL20, ELAVL3, DYNC2I2, TRIP4,
THAP7, RNF13, SS18, FABP6, UQCRC2, SLC44A5, NDUFS7, LUC7L2, GTF2H4, FMC1-LUC7L2, MOSMO, LSG1, NOP16, HIGD2A, DCAF10, TRAPPC9, CRKL, NME1-NME2, NME1, NUF2, GAGE2C, GAGE2B, GAGE2A, CELF4, ZNF335,
CDKN2C, TOMM40, WASF2, P2RX6, GTPBP3, NRSN2, MRPL48, TSC1, PSD, GFI1B, FBXL15, FAM53C, CDC25C, STAT6, PMVK, SNRPE, AJUBA, SMAP2, MTIF2, GP1BB, CCDC59, BICDL1, ZMPSTE24, HAUS7, SRRM3,
ZNF165, SF3A3, DNER, ZNF280A, ZFAND3, SFSWAP, SLC17A6, SELENOW, TMEM98, ATP6V0E2, IFT56, PARK7, ELP6, ZNF74, ZBTB45, SMPD3, ULK4, DNAAF3, NOL8, CENPP, CMIP, SMG8, RBL1, BAG6, DYNLT2B,
STK35, EML2, MCOLN1, MRPS15, HDAC2, RFXANK, BORCS8, TMEM242, RBM48, PEX1, COL5A3, MAPK1, NEU1, MED18, CCAR2, WDR36, ZBTB32, WDR24, PRR19, PAFAH1B3, INO80C, C1orf74, PRRG2, NOSIP, NBPF1,
BTN2A2, SREK1IP1, CWC27, DMAP1, OSCAR, NDUFA3, MRPL27, EME1, AURKAIP1, EFHC2, STX16, POLG, RINT1, CCSER2, UFSP2, ATL1, STX18, POLDIP3, ZBED8L, ALKBH3, PAFAH2, NR1H3, ACP2, STON2, SYS1,
FAM220A, DHDDS, ADGRG1, SIRT4, NDUFA2, MRPL40, KLHL18, KIF9, IK, HIRA, C21orf91, INO80B, WDR48, SCN11A, PLK5, NUP205, ATP5MC2, MED15, PAK1IP1, C6orf52, DGAT2, ADGRL1, EIF3B, CCDC97, HCN3,
ARFGEF2, SKIC2, NELFE, TNFSF9, NFYC, GPHRA, TIMM17B, PQBP1, BMS1, ZSCAN25, TMEM101, NMNAT1, LZIC, COX16, VANGL1, DGCR8, ZSWIM8, TIMM17A, MAP1LC3C, TBX1, ATP8A1, HEXIM1, GRM2, CDK16, LANCL2,
TCAF2, BCAS2, ASAH2B, PRMT1, TCP11L2, RIMBP3C, RIMBP3B, EFTUD2, DNAAF19, RAC1, LRP2BP, ANKRD37, WNT11, SMG7, PPP1R11, PDXDC1, NR6A1, MLF1, PUS10, PEX13, AARS2, MRPS33, TIMM21, LZTFL1, FBXO15,
CFAP418, BEX1, ZYG11B, ZNF23, VPS13B, PRPF40A, ARL6IP6, ABCB6, UROS, HLA-E, BCCIP, RPL15, NKIRAS1, ISY1-RAB43, ISY1, SPSB1, TFPT, SEPTIN5, PRPF31, NABP2, DOHH, CCNG2, AGBL3, TADA3, ARPC4-TTLL3,
ARPC4, MYL12A, ZNF561, SLC25A1, SCNM1, LYSMD1, KAT7, TAF15, RELT, ANXA2, ZNF574, CSTF2T, SAMD4B, UNC13A, TIPARP, RBM8A, GTF2H2C_2, GTF2H2C, PDE6D, ATXN7L2, UQCRH, MTF1, LRRC41, IFT140, CRAMP1,
RHBDD3, NUP155, EWSR1, ATAD2, MAN2C1, ANKHD1-EIF4EBP3, ANKHD1, MRPL1, PRKCSH, MEAF6, CCNI, ODAD3, ADARB1, SLC2A12, LOC730098, KCNH2, INTS7, DTL, CCDC174, SNIP1, GALNT11, CPPED1, PFDN4, TMEM248, TMEM259,
PPIL3, NIF3L1, RBSN, OXR1, EBF1, VIP, CSDE1, ZKSCAN3, CCN1, UTP3, SLC12A4, ZDHHC12, SPAG4, EED, ZNF391, HDAC8, GAL3ST4, BTN2A1, MAD1L1, EPS8L1, DDX18, CBLL1, ARSA, UBE2I, MDGA1,
HUS1, CD164, TUT1, NUDT9, HARS2, HARS1, NOTCH2NLA, SLC35F1, PHF14, C21orf58, ATP5MC3, PTPRR, FANCD2, ADAMTS10, MEF2A, CFAP54, C10orf143, PPP1R13L, POLR1G, NBEAL2, GOSR2, DNAJB12, BBS1, NFKBIL1, ATP6V1G2,
FMC1, LOC389831, IRF6, COL6A1, TMEM260, ZNF576, MRPL2, KLC4, IRGQ, HACD2, EVA1B, CTXN2, CFAP20, CAMK2N2, GRIPAP1, FCHO1, UTP18, UBE2Z, TPRKB, SEC22B, PSME3, MBTD1, KLHDC4, EIF1AD, BANF1,
AP3S2, WWOX, WRAP53, TP53, ATF7-NPFF, ATF7, ALKBH7, PTMS, MDM4, HSPE1-MOB4, HSPE1, HSPD1, FLCN, TSC22D4, TRMT2A, RANBP1, ZNF546, SMC3, RTL8A, RPN2, RAB8A, MROH8, COA3, CNTD1, DSTYK,
BPGM, B3GNT3, ATP2B4, TRIM44, SUPV3L1, SS18L2, SIKE1, SEC22C, RAB29, MOB3A, IZUMO4, BBS5, NUDT16L1, RPS7, RPLP0, ADAMTSL2, ZBTB14, WDR70, MTBP, MRPS11, MRPL46, MRPL13, MARCHF7, DMPK, DCT,
TSKU, COQ3, USP30, SRSF7, PNO1, CHMP7, CCNY, ANKRD13C, OR4F4, MTMR9, MRPS18C, METTL6, LACTB, HEXA, HELQ, EAF1, CES3, BRF2, SLX1B, SLX1A, PPP1R8, GORAB, GLIS2, BOLA2B, BOLA2,
LARP4, ACTN2, ZNF3, TRIM39, TCFL5, TAL1, RPL26L1, GNAZ, ANKRD39, AHCYL2, TOR1AIP1, SLC35B1, SLC25A53, PPP3CA, HACL1, ELAPOR2, BTD, BCL2L2-PABPN1, BCL2L2, WHR1, RPS19, HEMK1, DXO, CFAP36, C3orf18,
ZSCAN30, ZNF212, ZCCHC14, TM9SF4, PPP6R1, KLHL7, DHRS4, WDR74, USF1, PRKAR1A, NEK2, EIF4G3, PPP2R5B, NDUFB2, ZNF566, SRFBP1, MNMIP1, SEC11C, HLCS, EXOG, EFCAB13, ANKRD53, ZSCAN20, VTA1, BLTP3B,
UBE4A, SMIM12, PPM1E, NMBR, MTOR, CLTCL1, ZNF226, ZKSCAN4, VARS1, POLE3, LSM2, JOSD2, HOXC5, METTL13, DNAJC14, C9orf43, ZKSCAN2, NUDT8, MOB1B, KMT2B, GNG4, ZNF460, SYF2, POLR3A, HDAC1,
DLK2, DHX15, COMMD2, CHST8, B3GNT8, TMEM50B, PTGS1, TAF10, SLC27A4, PIGO, MKNK1, DTX4, RPF1, PC, TSLIG3B, COPS4, SUPT5H, COL1A1, USP49, SEC13, PRR13, FGGY, ATP6V1G1, ZMYM3, ZBTB3,
STXBP3, RABGAP1, PSPC1, FAM156A, DNAJC28, CHFR, CCDC187, UFSP1, TACO1, SNRPC, PDE12, METTL26, FKBP7, FBXW8, FANCA, DHPS, ABHD16A, ZNF383, SLC44A1, FNTA, DDX3X, C2CD2, TMEM222, TM2D1, SCPEP1,
MED23, FBXL19, ZDHHC7, TMEM14C, MRPL53, ENDOV, BBLN, TTI2, RRP1, RABGEF1, PRR3, PLS1, PEX3, PDAP1, H4C3, GNL1, FNTB, DHX8, CHEK1, BUD31, BOLA2-SMG1P6, ADAT2, TTLL7, NDUFAB1, AAR2,
RPS14, RNF207, PPM1J, OTX1, KIF2C, KIAA2013, INKA2, DHX40, DDX20, CZIB, ATP6V0A1, TMEM37, TAOK1, PTPRU, PSMB5, MDM2, MADCAM1, LCORL, FZD9, ELP1, ABITRAM, SDF4, PNPO, MRPL45, MMACHC,
MARCHF2, HSPA4L, HNRNPU, CCDC163, B3GALT6, ALKBH2, ZNF613, SPAG9, SFT2D3, NECTIN2, MEIOB, FBXL18, ARL2, ZNF582, ZNF414, PPARD, FDPS, CYRIB, SP5, RAB5B, PNPLA6, KPTN, CATSPERG, ABCF1, ZNF764,
ZNF319, USB1, TLE2, PAXX, MPHOSPH10, MCEE, GTF2H5, CTU1, CARM1, STAM2, SEC61A2, NDUFA5, MST1, IPO4, ANGPTL4, SRRT, SLC35A4, SLC25A16, LRIG2, GPSM3, ERFL, BCL9, APBB3, ACHE, ZZEF1,
ZNF432, NVL, INTS8, GINS3, FRA10AC1, CYB5D2, TMCO1, SIX4, RFX2, RABEP2, PKMYT1, MRPL39, JMJD1C, IKZF4, FKBP8, CYB561D1, CNTRL, CDC6, C5, ZNF684, TIGD5, TFB1M, SELENOH, NCDN, MORC3,
KIAA0319L, EEF1D, DUT, CIC, CARD9, BORCS7, ZFP41, ZC3HC1, TEDC2, SYVN1, RPS8, PITPNA, PHLDB3, GSTM4, CDK11A, BLOC1S1, ZMYND19, TFAM, TELO2, SLC9A8, SLC12A9, SACM1L, KAT5, HAX1, GMEB1,
SLC25A23, PRRT1, PPT2, PES1, DUS3L, DEF6, CCDC43, WDR6, VWA7, TTC39A, PSMB7, NDUFS5, CEP350, CCDC15, C19orf53, ZNF691, ZNF250, TSFM, NUFIP2, LBR, COL16A1, SNAPC2, MTR, MCRS1, KRIT1

Factor: MIER1 (MIER1 transcriptional regulator)
